Organism: Homo sapiens
Source: miEAA, NPInter precursor

microRNAs (1):
hsa-mir-32

microRNA set: NONHSAG035742
